GO term: precatalytic spliceosome
Species: Drosophila melanogaster
Database: Gene Ontology annotations
Description: A spliceosomal complex that is formed by the recruitment of a preassembled U5-containing tri-snRNP to the prespliceosome. Although all 5 snRNPs are present, the precatalytic spliceosome is catalytically inactive. The precatalytic spliceosome includes many proteins in addition to those found in the associated snRNPs.
Identifier: GO:0071011
Parent terms: is a spliceosomal complex
Aspect: cellular component
Evidence codes: HDA high-throughput direct assay; IBA biological aspect of ancestor

Genes annotated directly (140):
- abs (abstrakt): part of, HDA PMID:18981222
- Acn (Acinus): part of, HDA PMID:18981222
- Aptx (aprataxin): part of, HDA PMID:18981222
- Ars2 (Arsenic resistance protein 2): part of, HDA PMID:18981222
- B52 (B52): part of, HDA PMID:18981222
- BCAS2 (BCAS2): part of, HDA PMID:18981222
- beag (beag): part of, HDA PMID:18981222
- Brr2 (Brr2 U5 snRNP complex subunit): part of, HDA PMID:18981222
- Bug22 (Basal body up regulated gene 22): part of, HDA PMID:18981222
- Bx42 (Bx42): part of, HDA PMID:18981222
- c12.1 (c12.1): part of, HDA PMID:18981222
- Caper (caper): part of, HDA PMID:18981222
- Cbp20 (cap binding protein 20): part of, HDA PMID:18981222
- Cbp80 (cap binding protein 80): part of, HDA PMID:18981222
- Cdc27 (Cell division cycle 27): part of, HDA PMID:18981222
- Cdc2rk (Cdc2-related kinase): part of, HDA PMID:18981222
- Cdc5 (Cell division cycle 5): part of, HDA PMID:18981222
- CG10333 (uncharacterized protein): part of, HDA PMID:18981222
- CG10418 (uncharacterized protein): part of, HDA PMID:18981222; IBA
- CG10466 (uncharacterized protein): part of, HDA PMID:18981222; IBA
- CG10907 (uncharacterized protein): part of, HDA PMID:18981222
- CG11808 (uncharacterized protein): part of, HDA PMID:18981222
- CG12343 (uncharacterized protein): part of, HDA PMID:18981222
- CG14641 (uncharacterized protein): part of, HDA PMID:18981222
- CG15747 (uncharacterized protein): part of, HDA PMID:18981222
- CG1622 (uncharacterized protein): part of, HDA PMID:18981222; IBA
- CG1677 (uncharacterized protein): part of, HDA PMID:18981222
- CG17187 (uncharacterized protein): part of, HDA PMID:18981222
- CG17266 (uncharacterized protein): part of, HDA PMID:18981222
- CG17764 (uncharacterized protein): part of, HDA PMID:18981222
- CG1965 (uncharacterized protein): part of, HDA PMID:18981222
- CG2021 (uncharacterized protein): part of, HDA PMID:18981222; IBA
- CG2685 (uncharacterized protein): part of, HDA PMID:18981222
- CG2931 (uncharacterized protein): part of, HDA PMID:18981222
- CG30122 (uncharacterized protein): part of, HDA PMID:18981222
- CG31368 (uncharacterized protein): part of, HDA PMID:18981222
- CG3225 (uncharacterized protein): part of, HDA PMID:18981222
- CG3436 (uncharacterized protein): part of, HDA PMID:18981222
- CG4119 (uncharacterized protein): part of, HDA PMID:18981222
- CG42724 (uncharacterized protein): part of, HDA PMID:18981222
- CG4291 (uncharacterized protein): part of, HDA PMID:18981222; IBA
- CG4849 (uncharacterized protein): part of, HDA PMID:18981222
- CG4887 (uncharacterized protein): part of, HDA PMID:18981222
- CG4935 (uncharacterized protein): part of, HDA PMID:18981222
- CG5641 (uncharacterized protein): part of, HDA PMID:18981222
- CG5808 (uncharacterized protein): part of, HDA PMID:18981222
- CG6015 (uncharacterized protein): part of, HDA PMID:18981222
- CG6209 (uncharacterized protein): part of, HDA PMID:18981222
- CG6686 (uncharacterized protein): part of, HDA PMID:18981222; IBA
- CG7483 (uncharacterized protein): part of, HDA PMID:18981222
- CG7564 (uncharacterized protein): part of, HDA PMID:18981222
- CG8833 (uncharacterized protein): part of, HDA PMID:18981222
- CG9667 (uncharacterized protein): part of, HDA PMID:18981222
- crn (crooked neck): part of, HDA PMID:18981222
- cyp33 (cyclophilin-33): part of, HDA PMID:18981222
- Cypl (Cyclophilin-like): part of, HDA PMID:18981222
- Dhx15 (DEAH-box helicase 15): part of, HDA PMID:18981222
- Dim1 (Dim1): part of, HDA PMID:18981222
- exu (exuperantia): part of, HDA PMID:18981222
- fand (fandango): part of, HDA PMID:18981222
- hfp (half pint): part of, HDA PMID:18981222
- hoip (hoi-polloi): part of, HDA PMID:18981222; IBA
- Hsc70-4 (Heat shock protein 70 cognate 4): part of, HDA PMID:18981222
- Imp (IGF-II mRNA-binding protein): part of, HDA PMID:18981222
- kin17 (kin17): part of, HDA PMID:18981222
- l(1)10Bb (lethal (1) 10Bb): part of, HDA PMID:18981222
- l(2)37Cb (lethal (2) 37Cb): part of, HDA PMID:18981222
- lark (lark): part of, HDA PMID:18981222
- lost (lost): part of, HDA PMID:18981222
- LSm3 (Like Sm 3): part of, HDA PMID:18981222; IBA
- LSm7 (Like Sm 7): part of, HDA PMID:18981222
- mago (mago nashi): part of, HDA PMID:18981222
- Mfap1 (Microfibril-associated protein 1): part of, HDA PMID:18981222
- Moca-cyp (Moca-cyp): part of, HDA PMID:18981222
- Neos (Neosin): part of, HDA PMID:18981222
- nito (spenito): part of, HDA PMID:18981222
- noi (noisette): part of, HDA PMID:18981222
- nonA (no on or off transient A): part of, HDA PMID:18981222
- pAbp (poly(A) binding protein): part of, HDA PMID:18981222
- Pabp2 (Pabp2): part of, HDA PMID:18981222
- pea (peanuts): part of, HDA PMID:18981222
- Pep (Protein on ecdysone puffs): part of, HDA PMID:18981222
- Phf5a (PHD finger protein 5a): part of, HDA PMID:18981222; IBA
- Pnn (Pinin): part of, HDA PMID:18981222
- PQBP1 (Poly-glutamine tract binding protein 1): part of, HDA PMID:18981222
- Prp19 (Pre-RNA processing factor 19): part of, HDA PMID:18981222
- Prp3 (Precursor RNA processing 3): part of, HDA PMID:18981222
- Prp31 (Pre-mRNA processing factor 31): part of, HDA PMID:18981222; IBA
- Prp38 (pre-mRNA processing factor 38): part of, HDA PMID:18981222; IBA
- Prp40 (pre-mRNA processing factor 40): part of, HDA PMID:18981222
- Prp4k (Pre-mRNA processing factor 4 kinase): part of, HDA PMID:18981222
- Prp6 (pre-mRNA processing factor 6): part of, HDA PMID:18981222
- Prp8 (pre-mRNA processing factor 8): part of, HDA PMID:18981222
- qkr58E-1 (quaking related 58E-1): part of, HDA PMID:18981222
- Rbp1-like (Rbp1-like): part of, HDA PMID:18981222
- Ref1 (RNA and export factor binding protein 1): part of, HDA PMID:18981222
- REG (Proteasome regulator gamma): part of, HDA PMID:18981222
- Rm62 (Rm62): part of, HDA PMID:18981222
- SF1 (Splicing factor 1): part of, HDA PMID:18981222
- SF2 (Splicing factor 2): part of, HDA PMID:18981222
- Sf3a1 (Splicing factor 3a subunit 1): part of, HDA PMID:18981222
- Sf3a2 (Splicing factor 3a subunit 2): part of, HDA PMID:18981222
- Sf3b1 (Splicing factor 3b subunit 1): part of, HDA PMID:18981222
- Sf3b2 (Splicing factor 3b subunit 2): part of, HDA PMID:18981222; IBA
- Sf3b3 (Splicing factor 3b subunit 3): part of, HDA PMID:18981222
- Sf3b5 (Splicing factor 3b subunit 5): part of, HDA PMID:18981222; IBA
- Sf3b6 (Splicing factor 3b subunit 6): part of, HDA PMID:18981222
- sip1 (septin interacting protein 1): part of, HDA PMID:18981222
- SmB (Small ribonucleoprotein particle protein SmB): part of, HDA PMID:18981222
- SmD1 (Small ribonucleoprotein particle protein SmD1): part of, HDA PMID:18981222; IBA
- SmD2 (Small ribonucleoprotein particle protein SmD2): part of, HDA PMID:18981222; IBA
- SmD3 (Small ribonucleoprotein particle protein SmD3): part of, HDA PMID:18981222; IBA
- SmE (Small ribonucleoprotein particle protein SmE): part of, HDA PMID:18981222; IBA
- SmF (Small ribonucleoprotein particle protein SmF): part of, HDA PMID:18981222
- Smu1 (Smu1 spliceosomal factor): part of, HDA PMID:18981222; IBA
- snf (sans fille): part of, HDA PMID:18981222
- snRNP-U1-70K (small ribonucleoprotein particle U1 subunit 70K): part of, HDA PMID:18981222; IBA
- SNRPG (Small nuclear ribonucleoprotein G): part of, HDA PMID:18981222; IBA
- Spf30 (Splicing factor 30): part of, HDA PMID:18981222
- Spf45 (Spf45): part of, HDA PMID:18981222
- Spx (Spliceosomal protein on the X): part of, HDA PMID:18981222; IBA
- sqd (squid): part of, HDA PMID:18981222
- Srp54 (Splicing regulatory protein 54): part of, HDA PMID:18981222
- Srrm1 (Serine-arginine repetitive matrix 1): part of, HDA PMID:18981222
- Srrm234 (Serine-arginine repetitive matrix 2/3/4): part of, HDA PMID:18981222
- Syp (Syncrip): part of, HDA PMID:18981222
- Tango4 (Transport and Golgi organization 4): part of, HDA PMID:18981222
- tbrd-1 (testis-specifically expressed bromodomain containing protein-1): part of, HDA PMID:18981222
- tra2 (transformer 2): part of, HDA PMID:18981222
- U2A (U2A): part of, HDA PMID:18981222
- U2af38 (U2 small nuclear riboprotein auxiliary factor 38): part of, HDA PMID:18981222
- U2af50 (U2 small nuclear riboprotein auxiliary factor 50): part of, HDA PMID:18981222
- U4-U6-60K (U4-U6 small nuclear riboprotein factor 60K): part of, HDA PMID:18981222; IBA
- Usp39 (Ubiquitin specific protease 39): part of, HDA PMID:18981222
- Veneno (veneno): part of, HDA PMID:18981222
- x16 (x16 splicing factor): part of, HDA PMID:18981222
- ymp (yellow-emperor): part of, HDA PMID:18981222
- yps (ypsilon schachtel): part of, HDA PMID:18981222
- ytr (yantar): part of, HDA PMID:18981222; IBA
- Zn72D (Zinc-finger protein at 72D): part of, HDA PMID:18981222
